# increased minichromosome loss upon segregation during vegetative growth

Organism: Schizosaccharomyces pombe
Source: PomBase single-locus phenotype annotations

A cell phenotype in which minichromosomes are lost due to abnormal mitotic sister chromatid segregation at a higher frequency than normal.

Genes whose perturbation gives this phenotype (28):
- alp1 (tubulin-specific chaperone cofactor D Alp1): alp1-1315 (unknown, Not assayed or wild type, cell growth assay) PMID:17004072; alp1-t1 (unknown, Not assayed or wild type, cell growth assay) PMID:17004072
- alp14 (microtubule polymerase alp14): alp14delta (deletion, Plasmid maintenance assay) PMID:11432827
- atb2 (tubulin alpha 2): atb2-983 (amino_acid_mutation, Not assayed or wild type, Plasmid maintenance assay) PMID:16394105
- cbf11 (DNA-binding transcription factor, CBF1/Su(H)/LAG-1 family Cbf11): cbf11delta (deletion, cell growth assay) PMID:37288768
- csi1 (protein Csi1): csi1-2LP (amino_acid_mutation, Not assayed or wild type, Other) PMID:23166349; csi1deltaNLS (partial_amino_acid_deletion, Not assayed or wild type, Other) PMID:23166349; csi1delta(2-29) (partial_amino_acid_deletion, Not assayed or wild type, Other) PMID:23166349; 1 more
- cul4 (CLRC complex subunit, cullin 4): cul4-1 (fusion_or_chimera, Not assayed or wild type, microscopy) PMID:16127433
- cut4 (anaphase-promoting complex platform subcomplex scaffold subunit Apc1): cut4- (unknown, Not assayed or wild type, Plasmid maintenance assay) PMID:19117951; cut4-553 (unknown, Not assayed or wild type, Plasmid maintenance assay) PMID:19117951
- cut9 (anaphase-promoting complex TPR lobe subcomplex subunit Cut9/Apc6): cut9-665 (amino_acid_mutation, Not assayed or wild type, Plasmid maintenance assay) PMID:19117951
- dhc1 (dynein heavy chain, minus-end directed microtubule motor Dhc1): dhc1delta (deletion, Plasmid maintenance assay) PMID:17561805
- dis1 (TOG/XMAP215 microtubule plus end tracking polymerase Dis1): dis1-6A (amino_acid_mutation, Not assayed or wild type, Plasmid maintenance assay) PMID:16920624; dis1-6E (amino_acid_mutation, Not assayed or wild type, Plasmid maintenance assay) PMID:16920624
- dlc1 (dynein light chain Dlc1): dlc1delta (deletion, microscopy) PMID:17561805
- edc1 (protein Edc1): edc1delta (deletion, microscopy) PMID:27168121
- gua1 (IMP dehydrogenase Gua1): cin1- (unknown, Not assayed or wild type, Plasmid maintenance assay) PMID:16394105
- hht2 (histone H3 h3.2): hht2+ (wild_type, Overexpression, Plasmid maintenance assay) PMID:24710126
- hht3 (histone H3 h3.3): hht3+ (wild_type, Overexpression, Plasmid maintenance assay) PMID:24710126
- hst4 (histone deacetylase, Sirtuin family, NAD-dependent Hst4): hst4delta (deletion, Plasmid maintenance assay) PMID:10512858
- mal3 (microtubule-binding protein Mal3): mal3-1 (unknown, Not assayed or wild type, Plasmid maintenance assay) PMID:9348288; mal3delta (deletion, Plasmid maintenance assay) PMID:9348288
- mre11 (Mre11 nuclease): rad32-1 (amino_acid_mutation, Not assayed or wild type, Plasmid maintenance assay) PMID:7885834
- msd1 (microtubule-anchoring factor Msd1): msd1delta (deletion, reporter gene assay) PMID:26031557
- nsk1 (Clp1-interacting, microtubule plus-end binding Nsk1): nsk1delta (deletion, microscopy) PMID:22065639
- nuf2 (protein Nuf2): nuf2-2 (unknown, Not assayed or wild type, microscopy) PMID:11685532; nuf2-3 (unknown, Not assayed or wild type, microscopy) PMID:11685532; nuf2-1 (unknown, Not assayed or wild type, Plasmid maintenance assay) PMID:11685532; 1 more
- pds5 (sister chromatid cohesion factor Pds5): pds5delta (deletion, cell growth assay) PMID:11861765
- pfs2 (mRNA cleavage and polyadenylation specificity factor complex, WD repeat protein Pfs2): pfs2-11 (unknown, Not assayed or wild type, microscopy) PMID:15743824; cin2- (unknown, Not assayed or wild type, Plasmid maintenance assay) PMID:16394105
- pkl1 (kinesin-14 family minus-end directed microtubule motor Pkl1): pkl1delta (deletion, reporter gene assay) PMID:26031557
- pof6 (exocyst complex subunit Exo5-like, F-box protein Pof6): sin4- (unknown, Not assayed or wild type, Plasmid maintenance assay) PMID:16394105
- scm3 (CENP-A histone chaperone Scm3): scm3-19 (amino_acid_mutation, Not assayed or wild type, reporter gene assay) PMID:19217403; scm3-6 (amino_acid_mutation, Not assayed or wild type, reporter gene assay) PMID:19217403
- SPOM_SPAC9G1.08C (phospholipase): phi1delta (deletion, microscopy) PMID:40193710
- stc1 (CLRC complex-Argonaute linker protein Stc1): stc1delta (deletion, Plasmid maintenance assay) PMID:20211136

Identifier: FYPO:0001861
Synonyms: increased plasmid loss upon segregation during mitotic cell cycle
Parent terms: is a increased minichromosome loss during vegetative growth
